# autosomal recessive nonsyndromic deafness 123

Organism: Danio rerio
Source: Alliance of Genome Resources disease annotations
Evidence codes: IEA electronic annotation

An autosomal recessive nonsyndromic deafness characterized by bilateral severe to profound hearing impairment with onset as early as the first decade of life that has material basis in homozygous mutation in the STX4 gene on chromosome 16p11.

Associated genes (1):
- stx4 (syntaxin 4): implicated via orthology, IEA based on STX4 (Hsa)

Identifier: DOID:0070670
Synonyms: DFNB123
Parent terms: is a autosomal recessive nonsyndromic deafness
